Gene list: PMC2676714__F4
Species: Homo sapiens
Database: Harmonizome dataset PFOCR Pathway Figure Associations 2024
Description: Pathways analysis on the set of genes contained in the SNP component (Pathway Figure Optical Character Recognition, )
Study: PMC2676714
Link: https://pfocr.wikipathways.org/figures/PMC2676714__F4.html
Set type: pathway
Association: protein-pathway associations extracted from figures in published literature
Measurement: association by literature curation

Genes (7):
- APOE (apolipoprotein E)
- MAPK3 (mitogen-activated protein kinase 3)
- ABCB1 (ATP binding cassette subfamily B member 1)
- PIK3C3 (phosphatidylinositol 3-kinase catalytic subunit type 3)
- MAPK1 (mitogen-activated protein kinase 1)
- TNF (tumor necrosis factor)
- MDH1 (malate dehydrogenase 1)
